Atg1/ULK1 kinase complex
Bos taurus, Gene Ontology annotations

A protein complex consisting of Atg1 (or Atg1 homologs e.g. ULK1, ULK2 in mammals) and Atg13 along with other proteins that regulate its function (e.g. Atg17 in yeast or RB1CC1(FIP200) in mammals). This complex has serine/threonine protein kinase activity and is involved in autophagosome formation.

Identifier: GO:1990316
Synonyms: ATG1 kinase complex; ATG1-ATG13 complex; ATG1/ULK1 signaling complex; Atg1p signalling complex; autophagy-initiation complex; ULK complex
Parent terms: is a serine/threonine protein kinase complex; part of cytoplasm
Aspect: cellular component
Evidence codes: IBA biological aspect of ancestor; IEA electronic annotation; ISS sequence or structural similarity

Genes annotated directly (7):
- ATG101 (autophagy related 101): part of, IBA; IEA
- ATG13 (autophagy related 13): part of, IBA; IEA
- RB1CC1 (RB1 inducible coiled-coil 1): part of, IBA; IEA
- SESN2 (sestrin 2): part of, ISS
- SMCR8 (SMCR8-C9orf72 complex subunit): part of, IEA
- TBC1D5 (TBC1 domain family member 5): colocalizes with, IEA
- ULK1 (unc-51 like autophagy activating kinase 1): part of, IEA
